Organism: Xenopus tropicalis
Source: Alliance of Genome Resources disease annotations
Evidence codes: IEA electronic annotation

Associated genes (286):
- abl1: marker via orthology, IEA based on ABL1 (Hsa) | implicated via orthology, IEA based on ABL1 (Hsa)
- ada: marker via orthology, IEA based on ADA (Hsa)
- ada.2: marker via orthology, IEA based on ADA (Hsa)
- adam10: marker via orthology, IEA based on ADAM10 (Hsa)
- adam28: marker via orthology, IEA based on ADAM28 (Hsa)
- adam28.2: marker via orthology, IEA based on ADAM28 (Hsa)
- adam28.3: marker via orthology, IEA based on ADAM28 (Hsa)
- adam28.4: marker via orthology, IEA based on ADAM28 (Hsa)
- adgrb1: marker via orthology, IEA based on ADGRB1 (Hsa)
- adm: marker via orthology, IEA based on ADM (Hsa)
- aff4: marker via orthology, IEA based on AFF4 (Hsa)
- akt1: implicated via orthology, IEA based on AKT1 (Hsa) | marker via orthology, IEA based on AKT1 (Hsa)
- akt2: marker via orthology, IEA based on AKT2 (Hsa), Akt2 (Rno)
- alx4: implicated via orthology, IEA based on ALX4 (Hsa)
- amer1 (APC membrane recruitment protein 1): implicated via orthology, IEA based on AMER1 (Hsa) | marker via orthology, IEA based on AMER1 (Hsa)
- antxr1: marker via orthology, IEA based on ANTXR1 (Hsa)
- apc: implicated via orthology, IEA based on APC (Hsa), Apc (Dme), Apc (Mmu), Apc2 (Dme)
- apc2: implicated via orthology, IEA based on Apc (Dme), Apc2 (Dme)
- arid1a: marker via orthology, IEA based on ARID1A (Hsa)
- arid2: implicated via orthology, IEA based on ARID2 (Hsa)
- asap3: marker via orthology, IEA based on ASAP3 (Hsa)
- atf7: marker via orthology, IEA based on ATF7 (Hsa)
- atm (ATM serine/threonine kinase): marker via orthology, IEA based on ATM (Hsa)
- aurka: implicated via orthology, IEA based on AURKA (Hsa)
- axin2: implicated via orthology, IEA based on AXIN2 (Hsa)
- azgp1 (provisional): implicated via orthology, IEA based on HFE (Hsa)
- bambi: marker via orthology, IEA based on BAMBI (Hsa)
- barhl2: marker via orthology, IEA based on BARHL2 (Hsa)
- bax (BCL2-associated X protein): implicated via orthology, IEA based on BAX (Hsa)
- bcor: implicated via orthology, IEA based on BCOR (Hsa)
- birc2: marker via orthology, IEA based on BIRC2 (Hsa), BIRC3 (Hsa); IEA based on BIRC3 (Hsa)
- birc5: marker via orthology, IEA based on BIRC5 (Hsa)
- blk: implicated via orthology, IEA based on Src42A (Dme)
- braf: implicated via orthology, IEA based on BRAF (Hsa)
- brca1: marker via orthology, IEA based on BRCA1 (Hsa) | implicated via orthology, IEA based on BRCA1 (Hsa)
- brca2: marker via orthology, IEA based on BRCA2 (Hsa)
- brf1: implicated via orthology, IEA based on BRF1 (Sce)
- brip1: implicated via orthology, IEA based on BRIP1 (Hsa) | marker via orthology, IEA based on BRIP1 (Hsa)
- btk: marker via orthology, IEA based on BTK (Hsa)
- bub1: implicated via orthology, IEA based on BUB1 (Hsa)
- bub1b: implicated via orthology, IEA based on BUB1B (Hsa)
- calr: marker via orthology, IEA based on CALR (Hsa)
- casp9: implicated via orthology, IEA based on CASP9 (Hsa)
- cbl: marker via orthology, IEA based on CBL (Hsa)
- ccnd1: implicated via orthology, IEA based on CCND1 (Hsa)
- ccnd2: marker via orthology, IEA based on CCND2 (Hsa)
- cdc73 (cell division cycle 73): marker via orthology, IEA based on CDC73 (Hsa)
- ces2.7: marker via orthology, IEA based on CES1 (Hsa) | implicated via orthology, IEA based on CES1 (Hsa)
- chd4: implicated via orthology, IEA based on CHD4 (Hsa) | marker via orthology, IEA based on CHD4 (Hsa)
- chek2: implicated via orthology, IEA based on CHEK2 (Hsa)
- ctnnb1: marker via orthology, IEA based on CTNNB1 (Hsa); IEA based on Ctnnb1 (Rno)
- ctnnbl1: implicated via orthology, IEA based on CTNNBL1 (Hsa)
- ctns: implicated via orthology, IEA based on ERS1 (Sce)
- ctps2: marker via orthology, IEA based on CTPS2 (Hsa)
- cxcr4: marker via orthology, IEA based on CXCR4 (Hsa)
- cyp24a1: marker via orthology, IEA based on CYP24A1 (Hsa) | implicated via orthology, IEA based on CYP24A1 (Hsa)
- dab2ip (DAB2 interacting protein): marker via orthology, IEA based on DAB2IP (Hsa)
- dcc: implicated via orthology, IEA based on DCC (Hsa)
- ddr1: marker via orthology, IEA based on DDR1 (Hsa)
- ddr2: implicated via orthology, IEA based on DDR2 (Hsa)
- ddx3x: marker via orthology, IEA based on DDX3X (Hsa)
- dicer1: implicated via orthology, IEA based on DICER1 (Hsa) | marker via orthology, IEA based on DICER1 (Hsa)
- dlc1: implicated via orthology, IEA based on DLC1 (Hsa)
- dpyd: implicated via orthology, IEA based on Dpyd (Rno)
- dsn1: marker via orthology, IEA based on DSN1 (Hsa)
- eef1e1 (eukaryotic translation elongation factor 1 epsilon 1): marker via orthology, IEA based on EEF1E1 (Hsa)
- eef2: marker via orthology, IEA based on EEF2 (Hsa)
- eef2.2: marker via orthology, IEA based on EEF2 (Hsa)
- egfr: implicated via orthology, IEA based on EGFR (Hsa) | marker via orthology, IEA based on EGFR (Hsa)
- eif2ak4: implicated via orthology, IEA based on GCN2 (Sce)
- eif5a2: marker via orthology, IEA based on EIF5A (Hsa)
- emx2: implicated via orthology, IEA based on EMX2 (Hsa)
- ep300: implicated via orthology, IEA based on EP300 (Hsa)
- erbb4: implicated via orthology, IEA based on ERBB4 (Hsa)
- ercc1: implicated via orthology, IEA based on ERCC1 (Hsa) | marker via orthology, IEA based on ERCC1 (Hsa)
- ercc2: marker via orthology, IEA based on ERCC2 (Hsa)
- ercc3 (excision repair cross-complementation group 3): marker via orthology, IEA based on ERCC3 (Hsa)
- ercc4: marker via orthology, IEA based on ERCC4 (Hsa)
- ercc6: implicated via orthology, IEA based on ERCC6 (Hsa) | marker via orthology, IEA based on ERCC6 (Hsa)
- ercc6l: marker via orthology, IEA based on ERCC6L (Hsa)
- esr2: implicated via orthology, IEA based on ESR2 (Hsa)
- ezh2 (enhancer of zeste 2 polycomb repressive complex 2 subunit): implicated via orthology, IEA based on EZH2 (Hsa) | marker via orthology, IEA based on EZH2 (Hsa)
- f7: implicated via orthology, IEA based on F7 (Hsa)
- fasn: marker via orthology, IEA based on FASN (Hsa)
- fat1: implicated via orthology, IEA based on FAT1 (Hsa)
- fgfr3: implicated via orthology, IEA based on FGFR3 (Hsa)
- fgr: implicated via orthology, IEA based on Src42A (Dme)
- flcn: implicated via orthology, IEA based on FLCN (Hsa)
- fosl2: marker via orthology, IEA based on FOSL2 (Hsa)
- foxa1: marker via orthology, IEA based on FOXA1 (Hsa)
- foxp3: implicated via orthology, IEA based on FOXP3 (Hsa)
- frk: implicated via orthology, IEA based on Src42A (Dme)
- fyn: implicated via orthology, IEA based on Src42A (Dme)
- gad1: marker via orthology, IEA based on GAD1 (Hsa)
- galnt12 (polypeptide N-acetylgalactosaminyltransferase 12): implicated via orthology, IEA based on GALNT12 (Hsa)
- gata1: marker via orthology, IEA based on GATA1 (Hsa)
- gclc: marker via orthology, IEA based on GCLC (Hsa)
- gli1: marker via orthology, IEA based on GLI1 (Hsa)
- gpx1: implicated via orthology, IEA based on GPX1 (Hsa) | marker via orthology, IEA based on GPX1 (Hsa)
- gpx2: marker via orthology, IEA based on GPX2 (Hsa)
- gpx4 (glutathione peroxidase 4): implicated via orthology, IEA based on GPX4 (Hsa)
- grin2a: implicated via orthology, IEA based on GRIN2A (Hsa)
- grp: marker via orthology, IEA based on GRP (Hsa)
- gstm1 (glutathione S-transferase mu 1): implicated via orthology, IEA based on GSTM1 (Hsa)
- gstt1: implicated via orthology, IEA based on GSTT1 (Hsa)
- hck (HCK proto-oncogene, Src family tyrosine kinase): implicated via orthology, IEA based on Src42A (Dme)
- hdac1: marker via orthology, IEA based on HDAC1 (Hsa)
- hdac3: marker via orthology, IEA based on HDAC3 (Hsa)
- hdac5: marker via orthology, IEA based on HDAC5 (Hsa)
- hdac7 (histone deacetylase 7): marker via orthology, IEA based on HDAC7 (Hsa)
- hif1a: marker via orthology, IEA based on HIF1A (Hsa)
- hk1: marker via orthology, IEA based on Hk1 (Rno)
- hnf1a: implicated via orthology, IEA based on HNF1A (Hsa)
- hnrnpk: marker via orthology, IEA based on HNRNPK (Hsa)
- hnrnpu: marker via orthology, IEA based on HNRNPU (Hsa)
- hras: implicated via orthology, IEA based on Ras85D (Dme)
- hspa8: marker via orthology, IEA based on HSPA8 (Hsa)
- htra1: marker via orthology, IEA based on HTRA1 (Hsa)
- htra2: marker via orthology, IEA based on HTRA2 (Hsa)
- htra4: marker via orthology, IEA based on HTRA1 (Hsa)
- ier2: implicated via orthology, IEA based on IER2 (Hsa)
- ikzf1: implicated via orthology, IEA based on IKZF1 (Hsa)
- il6 (interleukin 6): implicated via orthology, IEA based on IL6 (Hsa)
- irs4: marker via orthology, IEA based on IRS4 (Hsa)
- itpkc: implicated via orthology, IEA based on ITPKC (Hsa)
- jak1 (Janus kinase 1 (a protein tyrosine kinase)): implicated via orthology, IEA based on JAK1 (Hsa)
- kdm3b: marker via orthology, IEA based on KDM3B (Hsa)
- kdm4b: implicated via orthology, IEA based on KDM4B (Hsa)
- kdm5c: marker via orthology, IEA based on KDM5C (Hsa)
- kdm6a: implicated via orthology, IEA based on KDM6A (Hsa)
- kdr: implicated via orthology, IEA based on KDR (Hsa)
- kif11: implicated via orthology, IEA based on CIN8 (Sce)
- kif18a: marker via orthology, IEA based on KIF18A (Hsa)
- kif2c: marker via orthology, IEA based on KIF2C (Hsa)
- kras (KRAS proto-oncogene, GTPase): implicated via orthology, IEA based on KRAS (Hsa); IEA based on Ras85D (Dme)
- krasl: implicated via orthology, IEA based on Ras85D (Dme)
- krt20: marker via orthology, IEA based on KRT20 (Hsa)
- l1cam: marker via orthology, IEA based on L1CAM (Hsa)
- lats2: marker via orthology, IEA based on LATS2 (Hsa)
- lck: implicated via orthology, IEA based on Src42A (Dme)
- lif: marker via orthology, IEA based on LIF (Hsa)
- lig4: implicated via orthology, IEA based on LIG4 (Hsa)
- LOC100485927: implicated via orthology, IEA based on TLR2 (Hsa)
- LOC100486598: implicated via orthology, IEA based on XPO5 (Hsa)
- LOC100490728: marker via orthology, IEA based on AZGP1 (Hsa) | implicated via orthology, IEA based on HFE (Hsa)
- LOC100491469: implicated via orthology, IEA based on Src64B (Dme)
- LOC101733045: implicated via orthology, IEA based on Src42A (Dme)
- LOC101734942: implicated via orthology, IEA based on PTPRJ (Hsa)
- LOC105946911: marker via orthology, IEA based on ADAM28 (Hsa)
- LOC116409544: marker via orthology, IEA based on ADAM28 (Hsa)
- lox: marker via orthology, IEA based on LOX (Hsa)
- lrp1b: implicated via orthology, IEA based on LRP1B (Hsa)
- lyn: implicated via orthology, IEA based on Src42A (Dme)
- map2k4: implicated via orthology, IEA based on MAP2K4 (Hsa)
- map3k8: marker via orthology, IEA based on MAP3K8 (Hsa)
- map4k4: marker via orthology, IEA based on MAP4K4 (Hsa)
- mcc: implicated via orthology, IEA based on MCC (Hsa)
- mcl1: marker via orthology, IEA based on MCL1 (Hsa)
- mhc1-uaa: marker via orthology, IEA based on AZGP1 (Hsa) | implicated via orthology, IEA based on HFE (Hsa)
- mhc1-uba1.2: marker via orthology, IEA based on AZGP1 (Hsa) | implicated via orthology, IEA based on HFE (Hsa)
- mhc1-uba12: implicated via orthology, IEA based on HFE (Hsa) | marker via orthology, IEA based on AZGP1 (Hsa)
- mhc1-uba13: implicated via orthology, IEA based on HFE (Hsa) | marker via orthology, IEA based on AZGP1 (Hsa)
- mhc1-uba13.2: implicated via orthology, IEA based on HFE (Hsa)
- mhc1-uba13.3: marker via orthology, IEA based on AZGP1 (Hsa) | implicated via orthology, IEA based on HFE (Hsa)
- mhc1-uba13.4: marker via orthology, IEA based on AZGP1 (Hsa) | implicated via orthology, IEA based on HFE (Hsa)
- mhc1-uba14: implicated via orthology, IEA based on HFE (Hsa)
- mhc1-uba15: implicated via orthology, IEA based on HFE (Hsa)
- mhc1-uba16: marker via orthology, IEA based on AZGP1 (Hsa) | implicated via orthology, IEA based on HFE (Hsa)
- mhc1-uba16.2: marker via orthology, IEA based on AZGP1 (Hsa) | implicated via orthology, IEA based on HFE (Hsa)
- mhc1-uba16.3: marker via orthology, IEA based on AZGP1 (Hsa) | implicated via orthology, IEA based on HFE (Hsa)
- mhc1-uba2.2: marker via orthology, IEA based on AZGP1 (Hsa) | implicated via orthology, IEA based on HFE (Hsa)
- mhc1-uba4: marker via orthology, IEA based on AZGP1 (Hsa) | implicated via orthology, IEA based on HFE (Hsa)
- mhc1-uba5: implicated via orthology, IEA based on HFE (Hsa) | marker via orthology, IEA based on AZGP1 (Hsa)
- mhc1-uba6: marker via orthology, IEA based on AZGP1 (Hsa) | implicated via orthology, IEA based on HFE (Hsa)
- mhc1-uba7.2: implicated via orthology, IEA based on HFE (Hsa)
- mhc1-uba7.3: implicated via orthology, IEA based on HFE (Hsa)
- mhc1-uba7.4: implicated via orthology, IEA based on HFE (Hsa)
- mhc1-uba7.5: implicated via orthology, IEA based on HFE (Hsa)
- mhc1-uba7.6: implicated via orthology, IEA based on HFE (Hsa) | marker via orthology, IEA based on AZGP1 (Hsa)
- mhc1-uca: marker via orthology, IEA based on AZGP1 (Hsa) | implicated via orthology, IEA based on HFE (Hsa)
- mhc1-uda: implicated via orthology, IEA based on HFE (Hsa) | marker via orthology, IEA based on AZGP1 (Hsa)
- mhc2-dab: implicated via orthology, IEA based on HLA-DQB1 (Hsa)
- mlh1 (mutL homolog 1): implicated via orthology, IEA based on MLH1 (Hsa), MLH1 (Sce)
- mlh3: implicated via orthology, IEA based on MLH3 (Hsa)
- mmp2: marker via orthology, IEA based on MMP2 (Hsa)
- mmp9.2 (matrix metallopeptidase 9 gene 2): marker via orthology, IEA based on MMP9 (Hsa)
- mr1l: implicated via orthology, IEA based on HFE (Hsa)
- msh2: implicated via orthology, IEA based on MSH2 (Hsa)
- myc: implicated via orthology, IEA based on MYC (Hsa)
- myd88: implicated via orthology, IEA based on MYD88 (Hsa) | marker via orthology, IEA based on MYD88 (Hsa)
- ndc80: marker via orthology, IEA based on NDC80 (Hsa)
- nelfcd: implicated via orthology, IEA based on NELFCD (Hsa)
- nf2: implicated via orthology, IEA based on NF2 (Hsa)
- nfe2l2: marker via orthology, IEA based on Nfe2l2 (Rno)
- nob1 (NIN1 (RPN12) binding protein 1 homolog): implicated via orthology, IEA based on NOB1 (Sce)
- notch1: implicated via orthology, IEA based on N (Dme)
- notch2: implicated via orthology, IEA based on N (Dme)
- notch3: implicated via orthology, IEA based on N (Dme)
- nras: implicated via orthology, IEA based on NRAS (Hsa), Ras85D (Dme)
- ntrk3 (neurotrophic receptor tyrosine kinase 3): implicated via orthology, IEA based on NTRK3 (Hsa)
- nuf2: marker via orthology, IEA based on NUF2 (Hsa)
- osbp: marker via orthology, IEA based on OSBP (Hsa)
- pbrm1: marker via orthology, IEA based on PBRM1 (Hsa)
- pdgfrl: implicated via orthology, IEA based on PDGFRL (Hsa)
- peli1: implicated via orthology, IEA based on PELI1 (Hsa)
- phox2b: implicated via orthology, IEA based on PHOX2B (Hsa)
- pik3ca: implicated via orthology, IEA based on PIK3CA (Hsa)
- pik3cb: marker via orthology, IEA based on PIK3CB (Hsa)
- pik3r1: marker via orthology, IEA based on PIK3R1 (Hsa)
- pla2g2d: implicated via orthology, IEA based on PLA2G2A (Hsa)
- plcg1: marker via orthology, IEA based on PLCG1 (Hsa)
- pold1: implicated via orthology, IEA based on POLD1 (Hsa); IEA based on POL3 (Sce)
- pole: implicated via orthology, IEA based on POLE (Hsa); IEA based on POL2 (Sce), POLE (Hsa)
- pot1: marker via orthology, IEA based on POT1 (Hsa) | implicated via orthology, IEA based on POT1 (Hsa)
- prdm1: marker via orthology, IEA based on PRDM1 (Hsa)
- prdx2: marker via orthology, IEA based on PRDX2 (Hsa)
- pten: marker via orthology, IEA based on PTEN (Hsa) | implicated via orthology, IEA based on Pten (Dme)
- ptk6 (protein tyrosine kinase 6): implicated via orthology, IEA based on Src64B (Dme)
- ptpn12: implicated via orthology, IEA based on PTPN12 (Hsa)
- ptpn13: implicated via orthology, IEA based on PTPN13 (Hsa)
- ptprt: implicated via orthology, IEA based on PTPRT (Hsa)
- rab1a: implicated via orthology, IEA based on YPT1 (Sce)
- rac1: implicated via orthology, IEA based on RAC1 (Hsa) | marker via orthology, IEA based on RAC1 (Hsa)
- rad51: implicated via orthology, IEA based on RAD51 (Sce)
- rad52: implicated via orthology, IEA based on RAD52 (Hsa)
- rad54b: implicated via orthology, IEA based on RAD54B (Hsa)
- ramp2: marker via orthology, IEA based on RAMP2 (Hsa)
- rhoa.2: marker via orthology, IEA based on RHOA (Hsa)
- rhoc: marker via orthology, IEA based on RHOA (Hsa)
- rictor: marker via orthology, IEA based on RICTOR (Hsa)
- rnf43: implicated via orthology, IEA based on RNF43 (Hsa)
- rras: implicated via orthology, IEA based on RAS1 (Sce), RAS2 (Sce)
- rras2: implicated via orthology, IEA based on RAS1 (Sce), RAS2 (Sce)
- septin9: implicated via orthology, IEA based on SEPTIN9 (Hsa)
- serpina1: marker via orthology, IEA based on SERPINA1 (Hsa)
- serpinf1 (serpin peptidase inhibitor, clade F (alpha-2 antiplasmin, pigment epithelium derived factor), member 1): marker via orthology, IEA based on SERPINF1 (Hsa)
- setd2: implicated via orthology, IEA based on SETD2 (Hsa)
- sh2b3 (SH2B adaptor protein 3): implicated via orthology, IEA based on SH2B3 (Hsa)
- shh: marker via orthology, IEA based on SHH (Hsa)
- slc7a5: marker via orthology, IEA based on SLC7A5 (Hsa)
- smad10: implicated via orthology, IEA based on Med (Dme)
- smad4 (SMAD family member 4): implicated via orthology, IEA based on Med (Dme)
- smad7: implicated via orthology, IEA based on SMAD7 (Hsa)
- smarcc1: marker via orthology, IEA based on SMARCC1 (Hsa)
- smc2: marker via orthology, IEA based on SMC2 (Hsa)
- smo: marker via orthology, IEA based on SMO (Hsa)
- snai1: marker via orthology, IEA based on SNAI1 (Hsa)
- snx18: implicated via orthology, IEA based on SH3PX1 (Dme)
- snx33: implicated via orthology, IEA based on SH3PX1 (Dme)
- snx9 (sorting nexin 9): implicated via orthology, IEA based on SH3PX1 (Dme)
- socs1: implicated via orthology, IEA based on SOCS1 (Hsa)
- spop: marker via orthology, IEA based on SPOP (Hsa)
- src: implicated via orthology, IEA based on SRC (Hsa), Src42A (Dme)
- stat3: implicated via orthology, IEA based on Stat3 (Mmu)
- stat3.2: implicated via orthology, IEA based on Stat3 (Mmu)
- stim1: implicated via orthology, IEA based on STIM1 (Hsa)
- stk33: implicated via orthology, IEA based on STK33 (Hsa)
- tbx3: marker via orthology, IEA based on TBX3 (Hsa)
- tcf3: implicated via orthology, IEA based on TCF3 (Hsa) | marker via orthology, IEA based on TCF3 (Hsa)
- tcf7l2: implicated via orthology, IEA based on TCF7L2 (Hsa)
- tes: marker via orthology, IEA based on TES (Hsa)
- tet2: marker via orthology, IEA based on TET2 (Hsa)
- tgfb1: marker via orthology, IEA based on TGFB1 (Hsa)
- tgfb2: marker via orthology, IEA based on TGFB2 (Hsa) | implicated via orthology, IEA based on TGFB2 (Hsa)
- tgfbr1: implicated via orthology, IEA based on TGFBR1 (Hsa)
- thbs1 (thrombospondin 1): marker via orthology, IEA based on THBS1 (Hsa)
- tlr2: implicated via orthology, IEA based on TLR2 (Hsa)
- tp53: marker via orthology, IEA based on TP53 (Hsa), Tp53 (Rno) | implicated via orthology, IEA based on TP53 (Hsa), p53 (Dme)
- tp63: implicated via orthology, IEA based on p53 (Dme)
- tp73: implicated via orthology, IEA based on TP73 (Hsa); IEA based on TP73 (Hsa), p53 (Dme)
- triap1: implicated via orthology, IEA based on MDM35 (Sce)
- trpv3: implicated via orthology, IEA based on TRPV3 (Hsa)
- ttr (transthyretin): marker via orthology, IEA based on TTR (Hsa)
- txnip: marker via orthology, IEA based on Txnip (Rno)
- uvrag: implicated via orthology, IEA based on Uvrag (Dme)
- vegfa: marker via orthology, IEA based on VEGFA (Hsa)
- vegfb: marker via orthology, IEA based on VEGFA (Hsa)
- XB22061511: marker via orthology, IEA based on TNFSF9 (Hsa)
- xiap: marker via orthology, IEA based on XIAP (Hsa)
- xpo1: implicated via orthology, IEA based on XPO1 (Hsa)
- xpo5: implicated via orthology, IEA based on XPO5 (Hsa)
- xpo5.2: implicated via orthology, IEA based on XPO5 (Hsa)
- xrcc1: implicated via orthology, IEA based on XRCC1 (Hsa)
- yap1: marker via orthology, IEA based on YAP1 (Hsa)
- yes1: implicated via orthology, IEA based on Src42A (Dme)
- zfhx3: marker via orthology, IEA based on ZFHX3 (Hsa)

Further genes annotated to more specific terms (206):
mapk8, bad, ncoa2, nbn, abhd5, map3k1, LOC100489735, tyms, hmgb1, pik3r2, fosl1, mki67, ccng2, tff3.2, csf1r, apcs.2, raf1, gata6, crp.1, tnfrsf1a, MGC108147, pfas, mtor, fgfr2, cat.2,
rgs5, pik3r3, pparg, stra6, gpx3, kmt2d, srsf5, LOC100492329, mgmt, selenos, ncoa6, LOC100491547, anxa7, LOC101730495, ptgds, birc7, ca12, pcsk4, casp3.2, LOC100498223, cd44, LOC100489659, chaf1a, LOC100489487, ptger3,
ccl4, apcs.3, pik3r5, LOC100490280, chuk, cbx7, stat4, hpca, fubp1, rnaset2, ccdc17, gstk1, riok1, xrcc5, fam151a, mhc2-daa, tle5, prf1, utp23, bcl2l1, LOC100493300, rps6kb1, bcl2, mapk1, ccdc17l,
plk4, ikbkb, smarcb1, LOC100485197, wnt5a, LOC100497569, mtus1, gsk3b, fut1, LOC108644479, cyp4f2, srsf4, ubr5, crp.2, atr, nos2, LOC100485356, LOC105946710, itgb3, mre11, LOC101732506, col6a3, msh3, LOC100497756, jun,
daxx, atg101, nqo1, actr1a, brd7, jak2, tgfbr2, prf1.2, LOC100491214, mbd4, hpgd, cdc14a, casp7, LOC100487812, runx1, cdc14b, mapk14, smad2, bmi1, ca2, msh6, cbs, LOC100489750, acvr2a, LOC100490829,
actr3, cat.3, phf6, csnk1e, rab24, rad21, txnrd3, stat1, il10, kdm3a, brd4, pcsk5, LOC100489587, flt3, LOC100498375, LOC100494113, muc2, map2k7, cd59, apaf1, yme1l1, akap12, kmt2b, kcnh1, stat6,
borcs5, gsto2, strap, slc67a1, rsph1, LOC100485405, LOC100494747, XB5810166, tnfrsf17, hnrnpm, tlr3, LOC101730710, cat, LOC100494645, stat5b, gjb3, hsp90aa1, tnfrsf10b, crkl, nf1, igf2r, il7r, junb, fos, mycbp2,
fgfr4, nr5a2, uba52, axin1, cyp4f22, sephs3, efnb2, brd8, calu, csnk1d, XB5886928, chka, fech, LOC100490385, tpst1, slco1b3, bcl2l2, selenop1, srsf6, erbb3, il16, fut2, ptprb, prkaa1, arpc2,
LOC100487769, cripto, LOC100493140, actr2, lgals3, srsf1

Disease: colorectal cancer
A large intestine cancer that is located in the colon and/or located in the rectum.
Identifier: DOID:9256
Synonyms: colorectal cancers; CRC; malignant colorectal neoplasm; PLA2G2A-RELATED CONDITION; SMAD7-related condition
Parent terms: is a large intestine cancer; is a Colorectal Neoplasms
Child terms with annotated genes: colorectal carcinoma (152); rectum cancer (19); colon cancer (216)
